Organism: Xenopus tropicalis
Source: Alliance of Genome Resources disease annotations
Evidence codes: IEA electronic annotation

Associated genes (4):
- cxcr4 (C-X-C motif chemokine receptor 4): marker via orthology, IEA based on CXCR4 (Hsa)
- cdh1 (cadherin 1, type 1): implicated via orthology, IEA based on CDH1 (Hsa)
- cdh3 (cadherin 3): implicated via orthology, IEA based on CDH1 (Hsa)
- dnmt1 (DNA methyltransferase 1): marker via orthology, IEA based on DNMT1 (Hsa)

Disease: mucoepidermoid carcinoma
A carcinoma that is characterized by the presence of cuboidal mucous cells, goblet-like mucous cells, squamoid cells, cystic changes, and a fibrotic stromal formation.
Identifier: DOID:4531
Synonyms: MEC; mucoepidermoid carcinomas
Parent terms: is a carcinoma; is a Mucoepidermoid Tumor
